Organism: Homo sapiens
Source: Harmonizome dataset TargetScan Predicted Nonconserved microRNA Targets
Set type: microRNA
Association: target gene-microRNA associations predicted using nonconserved miRNA seed sequences
Measurement: association by computational motif search

Genes (489):
CEP63, BRDT, LSM6, IRAK1BP1, ZNF543, IFNW1, KRTAP4-11, TLR4, IL6, FBXO4, HECTD2, TMED5, CDH12, GYPA, FEZ1, DARS1, KRTAP4-8, PALLD, GTPBP10, GALNT7, DDX59, ALAD, MTRR, DLGAP1, DBT,
HSF2, WDR72, COCH, UFM1, ATP6V0A4, HESX1, TRAT1, NT5C1B-RDH14, HEMGN, CNOT4, CDC40, WDR3, CLK4, MYF5, FAM161A, TXNDC12, DENND4A, MAP3K15, PSTK, SMURF2, ESYT3, CEP44, PIGP, SDE2, RANBP17,
RDH14, USP13, LHFPL2, OBI1, ARAP2, AK7, RTF1, ZNF770, SF3A1, VPS13A, APCS, FAM217B, SLC41A3, LTV1, GCA, SCN9A, CYP24A1, GDPD1, ORC6, COX11, ERCC6, RBM46, ZNF260, TTK, ABCA8,
WDR20, SYT16, PRR11, MAP4K3, ATP7A, ZFP1, FGF2, MYEF2, LTBR, GDAP2, PIGA, ATG10, MMP20, ANKRD1, STAU2, CCDC14, RHAG, DUSP2, NAT1, RBBP6, UBA5, A1CF, ARMCX5, DISC1, B4GALT4,
CENPF, IHO1, HFM1, CCDC82, MICB, TBC1D32, TAF7, MYCL, LACTB, AGR2, FBXO33, PLN, PXT1, GOLT1B, ANKRD26, CXCR4, CATSPERE, GPC6, MRPS18B, VMA21, BLTP1, GML, DCLRE1B, CASP8AP2, GTF3C3,
ARL13B, RGCC, INTU, DYNLT2B, MTX3, RUMY4, CNOT6L, LGR4, ULK1, RABGGTB, FAM110C, DSN1, CASP12, SNX25, PURA, FABP2, AP3B1, ZNF793, EID3, UTRN, HORMAD1, CD1E, RUMY2, GCSH, SLC71A1,
TAF1B, TMEM87A, NCAPD3, COX18, DDIAS, HIVEP1, BTBD1, ARL17A, AGL, ISOC1, CHODL, LCE2D, NSL1, IRAG2, EDIL3, MELTF, CCNB3, TCEAL1, IKBIP, MSH2, OSTM1, RAB28, RIC1, TRAPPC10, SLC35E3,
EYS, KRTAP4-5, ABCG1, RBPJ, PLS1, ENKUR, MICU2, MRPL42, DDX42, KBTBD3, ZFP37, SLC7A6, GNPDA2, RASSF9, ADGRL3, FILIP1, ITGB2, CCDC85A, AP1S3, SHCBP1, NR2E3, RAB22A, TXNL4A, CLDN2, LINC02694,
FNDC7, CCDC186, ANLN, NUP88, SYCP3, UGT2B10, SCML1, TSPAN3, PGR, FCF1, RAB38, HEATR5A, GLOD4, HMGCR, SEC24D, PABPC4L, SMAD5, DPP10, PPIL3, SPAG6, LUZP6, TRIM13, ADAT2, CD55, ARMC5,
GK5, GPA33, RNF212, SRSF4, SNX4, KIAA0825, ILDR1, COL4A3, IL13RA1, COPS2, CD226, LPCAT2, IPO5, EGLN1, ENPP2, ZNF674, MED4, TMPO, MRI1, CIB4, NDFIP1, ITGA2, KIF21A, NSMCE2, SLK,
LARGE1, TNKS2, CYP4X1, ZNF860, RAB6D, PCDHB16, SDHAF4, FAM135A, SNX18, KIF1B, ATP11B, WASHC2C, MTX2, DENND11, DMGDH, KANK2, FGD4, ACADM, NPY1R, PPHLN1, SMG8, ZNF488, UBA3, ZBTB44, TNFAIP6,
MDGA2, YES1, CNOT8, RBM27, GFM1, ABCC4, SLC39A8, SLFN13, TMEM185B, ATPSCKMT, MCM10, WASL, PI15, THAP5, USP25, SYCP1, MICAL2, PPM1B, CCL20, ZBTB35, RBFA, ERAP2, ARSK, ASB11, AAGAB,
ACER3, UQCRQ, SPDL1, ACTN1, ODF2L, CCNYL1, TTI2, TRIM44, EFEMP1, PLG, MBLAC2, PEAK1, CAST, NETO1, HLA-DMB, USP49, ABCC12, HK1, MTMR9, TMEM39A, INSL5, TMTC3, ASF1A, GHITM, SCHIP1,
IQCJ-SCHIP1, MLANA, NEK4, GAS2, IQGAP1, VPS13B, MCCC2, CPXCR1, MAMDC2, PLSCR4, NUDT12, CCDC126, FBXO9, CEP19, GIGYF1, PCDHB13, STARD9, CCL15, GORAB, MAL2, TAF2, ADGRF2P, TAF1, ZNRF3, IL1RAP,
MAPKAPK5, KLF10, CCR6, HACE1, GOLGA7, MSTN, NAP1L3, VIP, WEE2, ARMCX3, CD300LD-AS1, CLIP1, BMX, TCAF1, NAPEPLD, RASSF6, SEPSECS, ATP1B4, ATAD1, GNAS, FST, BIRC2, FAP, IL7, PRDM2,
ANKRD12, THAP2, KLF5, THSD7B, CDNF, TNFAIP2, COG6, STK26, MEAF6, CEP135, TMEM38B, TRMT11, AIMP1, POLR2M, PAGE5, MSH3, NHLRC2, SETX, PHACTR4, PPAT, ZCRB1, TMLHE, MON2, C5orf34, NME9,
CEP112, BRD1, ZNF100, PAX6, NDUFB4, SLC10A2, MED14, GCOM1, RTP4, ATP2A2, IFT80, LGALS8, AKAP19, PSMD7, DYNC2I1, CAVIN2, LYRM7, SRY, ZNF326, CDH8, KIF18A, BAG2, TRIM22, RPIA, BUD23,
C3orf70, ZC3HAV1L, RPS23, PAK6-AS1, HTR7, MMRN1, GALK2, MANEA, GAD1, RNF170, IGFBP1, MCTP2, ANGPTL7, SENP7, PCDH20, STAT1, ERGIC2, C5orf47, PCK1, FREM3, TLR8, ZCCHC9, MARCHF5, EGR3, MPHOSPH10,
TEK, CFHR4, RSRP1, CRCP, LYRM4, OR11A1, ZBED11, GAN, LINC02898, USP16, FGL2, C3orf80, UGP2, LIG4, PPP1R12A, SARAF, RFC3, AHI1, RUFY3, HPRT1, ANGPT1, CDCP2, CALD1, UNC13C, CLXN,
RAB23, HMGCS2, SLC10A7, BCL2, CLCC1, ANP32E, SIKE1, AKIRIN1, TMEM132D, VAX1, PTF1A, NEFM, LSM1, HYCC1

Set: hsa-miR-338-5p
Link: http://www.targetscan.org/cgi-bin/targetscan/vert_70/targetscan.cgi?mirg=hsa-miR-338-5p
